# Phosphoenolpyruvate Carboxykinase Deficiency 1 (PEPCK1)

Organism: Mus musculus
Source: SMPDB, Enrichment Map gene sets
Note: members projected from human orthologs

Genes (21):
Aldoa Bpgm Eno1b Fbp1 G6pc1 Galm Gpi1 Hk2 Ldha Mdh2 Mpc1 Pank1 Pck1 Pcx Pgam1 Pgam2 Pgm1 Slc25a11 Slc2a2 Slc37a4 Tpi1

Identifier: SMP0000560
